Organism: Homo sapiens
Source: Harmonizome dataset Pathway Commons Protein-Protein Interactions
Set type: interacting protein
Association: protein-protein associations from low-throughput or high-throughput protein-protein interaction data
Measurement: association by data aggregation

Genes (11):
UBC, SRC, ABL1, KMT5C, GNAQ, IRS1, PIK3R1, JAK2, PLCG1, LCK, GRB2

Gene set: TUB
tubby bipartite transcription factor. This gene encodes a member of the Tubby family of bipartite transcription factors. The encoded protein may play a role in obesity and sensorineural degradation. The crystal structure has been determined for a similar protein in mouse, and it functions as a membrane-bound transcription regulator that translocates to the nucleus in response to phosphoinositide hydrolysis. Two transcript variants encoding distinct isoforms have been identified for this gene. [provided by RefSeq, Jul 2008] (NCBI Entrez Gene Database, 7275)
Link: http://www.ncbi.nlm.nih.gov/gene/7275
